NONHSAG007948
Homo sapiens, miEAA, NPInter mature

microRNAs (16):
- hsa-miR-134-5p
- hsa-miR-151a-3p
- hsa-miR-15b-5p
- hsa-miR-16-1-3p
- hsa-miR-181b-3p
- hsa-miR-195-3p
- hsa-miR-202-3p
- hsa-miR-218-1-3p
- hsa-miR-223-3p
- hsa-miR-3118
- hsa-miR-335-3p
- hsa-miR-424-5p
- hsa-miR-4262
- hsa-miR-497-3p
- hsa-miR-503-3p
- hsa-miR-543
